Organism: Danio rerio
Source: FishEnrichr
Each entry lists genes annotated to a Gene Ontology biological process.

kdelr2b, kdelr2a, rer1, kdelr3, ankrd13c, tapt1a (maintenance of protein localization in endoplasmic reticulum (GO:0035437))
uap1l1, gfpt2, gfpt1, pgm3, uap1, gnpnat1, gnpda2, gnpda1 (UDP-N-acetylglucosamine metabolic process (GO:0006047))
cast, ube2z, xiap, birc7, birc6, birc2 (inhibition of cysteine-type endopeptidase activity (GO:0097340))
ubl4a, get3, get1, get4, bag6l (protein insertion into ER membrane (GO:0045048))
afmid, kynu, tdo2a, kmo, tdo2b (kynurenine metabolic process (GO:0070189))
klhl40b, ubxn1, hsp90ab1, ophn1, n4bp1, klhl40a, bag6l (negative regulation of proteasomal protein catabolic process (GO:1901799))
dlg1a (dlg2)
hkdc1, hk1, pck1, pck2, gck, hk2 (cellular glucose homeostasis (GO:0001678))
gamt, ahcy, ahcyl2a, ahcyl2b, ahcyl1 (S-adenosylhomocysteine metabolic process (GO:0046498))
prtfdc1a, hprt1l, gmps, hprt1, prtfdc1b (GMP biosynthetic process (GO:0006177))
msh5, brdt, msh4, mlh1, tdrd9, bcl2l11, pttg1, meioc (meiosis I (GO:0007127))
cdc45, ccnd2a, pagr1, ccnd2b, si:ch211-152f23, ccnd1, ccnd3 (positive regulation of cell cycle G1/S phase transition (GO:1902808))
gls2a, glsa, glsb, si:dkey-102c8, lgsn, nit2, glsl (glutamine metabolic process (GO:0006541))
taar19t, prcp, adrb1, adrb3a, adrb2a, adrb3b, adrb2b (negative regulation of systemic arterial blood pressure (GO:0003085))
bckdha, bckdhb, si:dkey-40g16, aldh5a1, abat (cellular amino acid catabolic process (GO:0009063))
sec23a, sec23b, sar1ab, gosr1, sar1b, preb (regulation of vesicle targeting, to, from or within Golgi (GO:0048209))
cabin1, pole3, oip5, nasp, mis18a, hira (DNA replication-independent nucleosome assembly (GO:0006336))
zgpat, zfyve28, cblb, cblc, LOC566587, cbl (negative regulation of epidermal growth factor receptor signaling pathway (GO:0042059))
dr1, psmc2, psmc3, psmc4, psmc5, psmc6, psmc1a, psmc1b (regulation of RNA polymerase II transcriptional preinitiation complex assembly (GO:0045898))
henmt1, drosha, prkra, mrpl44, dicer1, nrde2 (RNA interference (GO:0016246))
rnaseh2a, lig1, zgc:110269, dna2, rnaseh1, wrnip1, fen1 (DNA replication, Okazaki fragment processing (GO:0033567))
hormad1, brca2, fbxo5, fbxo43, trip13 (negative regulation of meiotic nuclear division (GO:0045835))
prtfdc1a, hprt1l, hprt1, prtfdc1b, zgc:174895, gart, aprt (adenine biosynthetic process (GO:0046084))
cluha, si:dkey-32e23, dnm1l, si:dkey-28e7, trak2 (mitochondrion distribution (GO:0048311))
slc19a2, slc5a6a, slc5a6b, ttpa, slc35f3a, slc19a3b, slc35f3b (vitamin transport (GO:0051180))
hsd3b1, cyp11c1, hsd3b2, cyp17a2, cyp17a1, cyp11a1.1, cyp11a1.2 (C21-steroid hormone metabolic process (GO:0008207))
tbc1d25, clec16a, phf23b, phf23a, smcr8b (regulation of autophagosome maturation (GO:1901096))
ghrh, trh, scamp5a, ppid, mcu (positive regulation of protein secretion (GO:0050714))
hpda, dct, hpdb, tyr, si:ch211-286f9, hpdl (tyrosine metabolic process (GO:0006570))
cdc45, naa40, atad2b, atad2, hira (regulation of chromatin silencing (GO:0031935))
hibadhb, hibadha, bcat2, aldh6a1, bcat1 (valine metabolic process (GO:0006573))
mvk, aclya, pmvk, mvda, hmgcs1, aclyb, tdo2a, tdo2b (acetyl-CoA metabolic process (GO:0006084))
cpeb1a, cpeb2, znf385a, cpeb1b, lin28ab, rbm24a, cpeb4a, cpeb3 (regulation of cytoplasmic translation (GO:2000765))
pcna, pola1, pole, pold2, lig1, lig3 (DNA strand elongation involved in DNA replication (GO:0006271))
b3galt6, ugdh, slc35b2, pxylp1, dcn (glycosaminoglycan metabolic process (GO:0030203))
LOC101882338, slc2a6, slc2a8, slc2a13b, slc2a10, slc2a2, slc2a12, slc2a1a (glucose transport (GO:0015758))
lef1, pias4a, pglyrp5, ppp1r11, sars1, lgr4 (negative regulation of cytokine production (GO:0001818))
abraa, arnt2, LOC101884037, brca2, mxtx1, arnt, pou5f3 (abrab)
dagla, daglb, alox5a, si:zfos-411a11, cyp2y3 (icosanoid metabolic process (GO:0006690))
dagla, daglb, alox5a, si:zfos-411a11, cyp2y3 (unsaturated fatty acid metabolic process (GO:0033559))

Collection: GO Biological Process 2018
